Organism: Homo sapiens
Source: Enrichr library BioPlex 2017
Set type: proteins that physically interact with the named protein or belong to its complex
Resource: http://bioplex.hms.harvard.edu/

Genes (19):
- DQX1 (DEAQ-box RNA dependent ATPase 1)
- GFOD1 (Gfo/Idh/MocA-like oxidoreductase domain containing 1)
- KBTBD7 (kelch repeat and BTB domain containing 7)
- TEX264 (testis expressed 264, ER-phagy receptor)
- GPR156 (G protein-coupled receptor 156)
- ARHGAP25 (Rho GTPase activating protein 25)
- ZNRD2 (zinc ribbon domain containing 2)
- GATD1 (glutamine amidotransferase class 1 domain containing 1)
- BMAL2 (basic helix-loop-helix ARNT like 2)
- CSNK1D (casein kinase 1 delta)
- SAMTOR (S-adenosylmethionine sensor upstream of mTORC1)
- KLHL40 (kelch like family member 40)
- BBS7 (Bardet-Biedl syndrome 7)
- TXNIP (thioredoxin interacting protein)
- QPRT (quinolinate phosphoribosyltransferase)
- CRY1 (cryptochrome circadian regulator 1)
- AP2M1 (adaptor related protein complex 2 subunit mu 1)
- CSNK1E (casein kinase 1 epsilon)
- NXF2 (nuclear RNA export factor 2)

Set: PER1
